dystonia 33
Homo sapiens, GenCC gene-disease validity submissions

Identifier: MONDO:0030513

Genes (1):
- EIF2AK2 (eukaryotic translation initiation factor 2 alpha kinase 2): limited (unknown, Labcorp Genetics (formerly Invitae)) PMID:33236446
